Organism: Homo sapiens
Source: DisGeNET, all sources
Class: Disease or Syndrome

Score 0.3 or more (2):
- FOS (Fos proto-oncogene, AP-1 transcription factor subunit)
- TRIM37 (tripartite motif containing 37)

Score 0.1 to 0.3 (1):
GNAS

Score below 0.1, mostly text-mined (16):
FGF23, PTH, TNFSF11, APRT, CAMP, RUNX2, CREB1, GH1, GHR, IGF1, IL6, SMAD6, MAS1, MFAP1, POSTN, COASY

Disease: Osteitis Fibrosa Disseminata
UMLS: C0016063
